# PKNOX2 (PBX/knotted 1 homeobox 2)

Organism: Homo sapiens
Source: ChEA3 tissue library, ovary
Content: genes co-expressed with the factor in samples of this tissue

Co-expressed genes (300):
CD300E, MECOM, LST1, RREB1, TMCO5B, SBK1, TCF21, ADCY10P1, GABRA2, FLI1, GABRA3, FNIP2, KSR2, CFAP97D1, GGTLC1, SLC5A5, PSPN, USP17L18, NPIPB4, HMGA2, ARL2BPP1, FAM27E3, EXOGP1, MTND4LP10, OSCAR,
ZNF724, RP11-565H13.3, PPP1R21, MYO5BP3, RP5-964H19.2, SLC1A7, SOX10, RP11-419M24.5, RP11-1109M24.15, AC018442.1, OR10R3P, MARK2P6, BEND3P2, TCEANC, RP5-901A4.5, KRT8P23, OR51F5P, RP11-97N10.1, ABCA17P, OR51H2P, RP11-510M2.4, KRTAP10-13P, LGALS7, MED28P8, AMELX,
RP6-218J18.2, RP11-747H12.1, ATRIP, MYL10, CICP11, RP11-296P7.4, MTND1P11, RP11-140K17.2, RP11-560A7.1, CCDC13, RP11-397E7.4, SUMO2P17, RP11-420H19.1, ASS1P1, CH507-254M2.4, SLC25A5P5, AGAP13P, RP11-807H22.5, CLRN2, RP11-549A6.1, WFIKKN1, PTCRA, PDE10A, IFNL4, EPHA1,
CTD-2258A20.3, CICP20, RP11-333A23.2, NAV3, SLC35G5, OR7E8P, MTND3P2, RPH3A, Z95704.3, SRRM4, OR8H1, BTN1A1, GALNTL6, HLA-V, CDK12, CCDC154, BRWD1P3, GARIN5B, AC006509.4, OR7E29P, PNPLA4, OR2A12, P2RX6, OR51I1, IGSF9,
FIG4, PSTPIP1, EEF1DP5, USP17L24, USP17L25, USP17L26, C6orf47, FAM8A6P, MTCO1P51, USP16, TNPO1P2, RP11-677O4.4, TEDDM1, CDH22, IRX1, SLC49A3, SPHK1, YBX1P7, RP11-355I22.8, SLC22A8, HARS1, C20orf204, PGA3, CRYAA, KEL,
TNR, FAM90A10, SLC2A4, FXYD1, SH2D7, GDF6, RP11-551L14.4, TNK1, THBD, CTB-95D12.1, TSNARE1, ATG2A, FCN1, CNGA4, RP1-4G17.5, HDAC6, SLC37A1, CLCN3, CTD-2554C21.1, RP11-241I20.1, ZNF320, KBTBD12, SLC18A1, RYR1, RP3-497J21.1,
SCN2B, RP11-794P6.2, SEC11A, ZBTB14, SEPTIN4, AC092570.4, ZBED8, TCF25, ZNF775, PDZD2, PLEKHG7, MEIS2, CALR4P, WDR81, AL358113.1, CCR4, MDGA1, RFPL3S, SRCIN1, DRG1, BCAM, ZBTB47, CNGA1, DUX4L27, SPATA31A7,
WFDC10B, INTS5, AC011043.2, AC011841.1, CTB-88F18.2, CHIC2, MMACHC, RP4-614O4.11, VASH2, KRTAP5-9, RRP7BP, BX842568.1, RAB44, LYL1, MTHFD2P1, AC002984.2, SMIM19, TAS2R39, HHIPL2, OR52I1, KCNG4, PANO1, SLC35G3, RP11-385D13.1, NKG7,
SMG1P7, KDM3A, IGKV1D-17, RP11-1023L17.1, RP1-128M12.3, ABHD1, KRT26, DENND2B, YBX1P4, SCGB3A2, EEF1A1P34, SLC25A6P5, ZNF788P, RPP14, HOXB13, FKBP4P2, TAL1, RPL32P3, GNB5, DCDC2B, FCSK, IL5RA, ZFYVE21, CES3, AC008686.1,
MGC2752, CHCHD2P9, PGBD4P2, DSC2, RP11-927P21.7, BNC2, CTD-2521M24.10, SAXO4, SACK1E, FAM90A18, FAM90A19, PROX1, FAM90A8, PLCE1, FAM90A3, MC2R, FES, FAM90A14, DUSP8P1, FAM90A16, DEF6, FAM90A5, FAM90A9, BDH2P1, SETD6,
RP11-709A23.2, RP11-956A19.1, CTD-2033A16.2, TMEM191C, RP11-546B8.1, CELP, MLLT3, CHMP3, RBM25, FAM90A4P, RP11-995C19.2, RNASE4, MTMR12, AKR1B1P7, DNHD1, LPIN3, RP4-583P15.14, ZNF302, ZPR1, BANF1P3, MARCKSL1P2, ANGEL1, BAIAP2L1, FAM90A27P, KCNJ2,
GBP1P1, RP11-516A11.1, DUSP8P2, DNM1P46, MDS2, RP4-701O16.5, KCNJ5, DRC11, LYPD5, PPP4R3C, ZNF726, OR2A5, ZNF347, OR5P1P, AC104389.31, PLEKHA7, RNF138P1, RP11-753G20.2, RP11-44M6.3, SPDYE20P, GEMIN6, PDILT, TRIM22, RP11-343H5.4, EIF4E1B
